pyrroline-5-carboxylate reductase activity
Caenorhabditis elegans, Gene Ontology annotations

Catalysis of the reaction: L-proline + NADP+ = 1-pyrroline-5-carboxylate + NADPH + H+.

Identifier: GO:0004735
Parent terms: is a oxidoreductase activity, acting on the CH-NH group of donors, NAD or NADP as acceptor
Aspect: molecular function
Evidence codes: IBA biological aspect of ancestor; IEA electronic annotation

Genes annotated directly (2):
- pycr-1 (Pyrroline-5-carboxylate reductase): enables, IEA; IBA
- pycr-4 (Putative pyrroline-5-carboxylate reductase 4): enables, IEA; IBA
